Gene set: abnormal heart right ventricle morphology
Species: Mus musculus (genes given as human orthologs)
Database: Harmonizome dataset MPO Gene-Phenotype Associations
Description: any structural anomaly of the right lower chamber of the heart (Mammalian Phenotype Ontology, MP_0003920)
Link: http://www.informatics.jax.org/searches/Phat.cgi?id=MP:0003920
Set type: phenotype
Association: gene-phenotype associations from phenotyping studies of knockout mice
Measurement: association by various assays depending on phenotype

Genes (126):
- ABCA1 (ATP binding cassette subfamily A member 1)
- ACKR3 (atypical chemokine receptor 3)
- ADAM17 (ADAM metallopeptidase domain 17)
- ADAM19 (ADAM metallopeptidase domain 19)
- ADAMTS6 (ADAM metallopeptidase with thrombospondin type 1 motif 6)
- ADORA2A (adenosine A2a receptor)
- ADRA2B (adrenoceptor alpha 2B)
- AP2B1 (adaptor related protein complex 2 subunit beta 1)
- ATP2A2 (ATPase sarcoplasmic/endoplasmic reticulum Ca2+ transporting 2)
- BAZ1B (bromodomain adjacent to zinc finger domain 1B)
- BMP4 (bone morphogenetic protein 4)
- CACNA1C (calcium voltage-gated channel subunit alpha1 C)
- CAV1 (caveolin 1)
- CC2D2A (coiled-coil and C2 domain containing 2A)
- CFC1 (cryptic, EGF-CFC family member 1)
- CHRD (chordin)
- CNTRL (centriolin)
- COL1A1 (collagen type I alpha 1 chain)
- CPLANE1 (ciliogenesis and planar polarity effector complex subunit 1)
- CRK (CRK proto-oncogene, adaptor protein)
- CXCR4 (C-X-C motif chemokine receptor 4)
- DES (desmin)
- DNAH11 (dynein axonemal heavy chain 11)
- DNAH5 (dynein axonemal heavy chain 5)
- DOCK1 (dedicator of cytokinesis 1)
- EDN1 (endothelin 1)
- EFNB2 (ephrin B2)
- EPO (erythropoietin)
- FBLN5 (fibulin 5)
- FBN1 (fibrillin 1)
- FGF9 (fibroblast growth factor 9)
- FGFR1 (fibroblast growth factor receptor 1)
- FGFRL1 (fibroblast growth factor receptor like 1)
- FKBP1A (FKBP prolyl isomerase 1A)
- FLNA (filamin A)
- FOXC1 (forkhead box C1)
- FOXH1 (forkhead box H1)
- FOXJ1 (forkhead box J1)
- FUZ (fuzzy planar cell polarity protein)
- GAA (alpha glucosidase)
- GAB1 (GRB2 associated binding protein 1)
- GATA4 (GATA binding protein 4)
- GATA5 (GATA binding protein 5)
- GJA1 (gap junction protein alpha 1)
- GUCY1A1 (guanylate cyclase 1 soluble subunit alpha 1)
- HAND2 (heart and neural crest derivatives expressed 2)
- HAS2 (hyaluronan synthase 2)
- HBEGF (heparin binding EGF like growth factor)
- HDAC2 (histone deacetylase 2)
- HECTD1 (HECT domain E3 ubiquitin protein ligase 1)
- HEY2 (hes related family bHLH transcription factor with YRPW motif 2)
- HHEX (hematopoietically expressed homeobox)
- HIF3A (hypoxia inducible factor 3 subunit alpha)
- HMOX1 (heme oxygenase 1)
- HOXA1 (homeobox A1)
- HOXA3 (homeobox A3)
- HRAS (HRas proto-oncogene, GTPase)
- HSPG2 (heparan sulfate proteoglycan 2)
- IFT172 (intraflagellar transport 172)
- IGF2R (insulin like growth factor 2 receptor)
- ISL1 (ISL LIM homeobox 1)
- KLF3 (KLF transcription factor 3)
- LDB3 (LIM domain binding 3)
- LEFTY2 (left-right determination factor 2)
- LMNA (lamin A/C)
- LOX (lysyl oxidase)
- LRP2 (LDL receptor related protein 2)
- MAPK7 (mitogen-activated protein kinase 7)
- MEF2A (myocyte enhancer factor 2A)
- MEGF8 (multiple EGF like domains 8)
- MOSPD3 (motile sperm domain containing 3)
- MYH10 (myosin heavy chain 10)
- MYLK3 (myosin light chain kinase 3)
- MYOZ2 (myozenin 2)
- NDST1 (N-deacetylase and N-sulfotransferase 1)
- NDUFS6 (NADH:ubiquinone oxidoreductase subunit S6)
- NEK8 (NIMA related kinase 8)
- NFATC1 (nuclear factor of activated T cells 1)
- NGF (nerve growth factor)
- NOS3 (nitric oxide synthase 3)
- NPPA (natriuretic peptide A)
- NPR1 (natriuretic peptide receptor 1)
- NTF3 (neurotrophin 3)
- NTRK3 (neurotrophic receptor tyrosine kinase 3)
- OPA3 (outer mitochondrial membrane lipid metabolism regulator OPA3)
- PAX3 (paired box 3)
- PDGFA (platelet derived growth factor subunit A)
- PDGFB (platelet derived growth factor subunit B)
- PDGFRB (platelet derived growth factor receptor beta)
- PDLIM3 (PDZ and LIM domain 3)
- PHC1 (polyhomeotic homolog 1)
- PIKFYVE (phosphoinositide kinase, FYVE-type zinc finger containing)
- PIP5K1C (phosphatidylinositol-4-phosphate 5-kinase type 1 gamma)
- PITX2 (paired like homeodomain 2)
- PKD1 (polycystin 1, transient receptor potential channel interacting)
- PLA2G4A (phospholipase A2 group IVA)
- PLCE1 (phospholipase C epsilon 1)
- PNPLA2 (patatin like domain 2, triacylglycerol lipase)
- PPP1R13L (protein phosphatase 1 regulatory subunit 13 like)
- RAMP2 (receptor activity modifying protein 2)
- ROBO1 (roundabout guidance receptor 1)
- RPSA (ribosomal protein SA)
- RXRA (retinoid X receptor alpha)
- RYR2 (ryanodine receptor 2)
- SEMA3A (semaphorin 3A)
- SIRT1 (sirtuin 1)
- SLC6A4 (solute carrier family 6 member 4)
- SLCO2A1 (solute carrier organic anion transporter family member 2A1)
- SLIT3 (slit guidance ligand 3)
- SMAD6 (SMAD family member 6)
- SOD2 (superoxide dismutase 2)
- SOS1 (SOS Ras/Rac guanine nucleotide exchange factor 1)
- SSR1 (signal sequence receptor subunit 1)
- TDG (thymine DNA glycosylase)
- TFAP2A (transcription factor AP-2 alpha)
- TGFB2 (transforming growth factor beta 2)
- TIMP4 (TIMP metallopeptidase inhibitor 4)
- TMEM67 (transmembrane protein 67)
- TRIP11 (thyroid hormone receptor interactor 11)
- VCAN (versican)
- VEGFB (vascular endothelial growth factor B)
- VIP (vasoactive intestinal peptide)
- WDPCP (WD repeat containing planar cell polarity effector)
- XIRP2 (xin actin binding repeat containing 2)
- ZFPM2 (zinc finger protein, FOG family member 2)
- ZMPSTE24 (zinc metallopeptidase STE24)
